Organism: Rattus norvegicus
Source: Rat Genome Database disease ontology annotations
Evidence codes: ISO sequence orthology

Genes annotated directly (1):
- Kcna4 (potassium voltage-gated channel subfamily A member 4): ISO from OMIM; ISO from ClinVar PMID:25741868

Disease: Microcephaly, Cataracts, Impaired Intellectual Development, and Dystonia with Abnormal Striatum
Identifier: DOID:9003021
Synonyms: MCIDDS
Parent terms: is a microcephaly; is a dystonia; is a cataract; is a Developmental Disabilities
